Organism: Rattus norvegicus
Source: miEAA, miRWalk Pathways mature

microRNAs (3):
rno-miR-290, rno-miR-128-3p, rno-miR-146a-5p

microRNA set: P04376 5HT4 type receptor mediated signaling pathway
